Organism: Rattus norvegicus
Source: Gene Ontology annotations
Aspect: biological process
Evidence codes: IEA electronic annotation; ISO sequence orthology

Genes annotated directly (1):
- Entrep1 (endosomal transmembrane epsin interactor 1): involved in, IEA; ISO

Further genes annotated to more specific terms (22):
Adm, Arrb1, Arrb2, Calca, Dnm1, Dnm2, Drd2, Drd3, ENSRNOG00000063241, Gipr, Grk1, Grk2, Grk3, Grk4, Grk5, Grk6, Grm5, Gtf2h2, Ly6g6e, Pld2, Ptger3, Sag

GO term: negative adaptation of signaling pathway
The negative regulation of a signal transduction pathway in response to a stimulus upon prolonged exposure to that stimulus.
Identifier: GO:0022401
Synonyms: negative adaptation of signal transduction pathway; negative adaptation of signalling pathway
Parent terms: is a negative regulation of signal transduction; is a adaptation of signaling pathway
Child terms with annotated genes: desensitization of G protein-coupled receptor signaling pathway (22)
